# Cancer cell, Lung, Non-small Cell Lung Cancer

Organism: Homo sapiens
Source: CellMarker 2.0
Tissue: Lung
Condition: Non-small Cell Lung Cancer

Marker genes (2):
- Cytokeratin: experiment (PMID 32699134)
- EPCAM (epithelial cell adhesion molecule): experiment (PMID 34804043)

Cell Ontology: CL:0001064
Papers: Spatial Density and Distribution of Tumor-Associated Macrophages Predict Survival in Non-Small Cell Lung Carcinoma. Cancer research 2020 (PMID 32699134) | Single-Cell RNA Sequencing Reveals the Heterogeneity of Tumor-Associated Macrophage in Non-Small Cell Lung Cancer and Differences Between Sexes. Frontiers in immunology 2021 (PMID 34804043)
